Organism: Homo sapiens
Source: Enrichr library lncHUB lncRNA Co-Expression
Set type: genes whose expression correlates most with the named gene across public RNA-seq samples
Resource: https://amp.pharm.mssm.edu/lnchub/

Genes (100):
- A1CF (APOBEC1 complementation factor)
- AADAC (arylacetamide deacetylase)
- ABCB11 (ATP binding cassette subfamily B member 11)
- ABCC2 (ATP binding cassette subfamily C member 2)
- ABCG8 (ATP binding cassette subfamily G member 8)
- AKR1C8 (aldo-keto reductase family 1 member C8)
- ALDH1L1 (aldehyde dehydrogenase 1 family member L1)
- APCS (amyloid P component, serum)
- APOA2 (apolipoprotein A2)
- APOC4 (apolipoprotein C4)
- APOH (apolipoprotein H)
- AQP9 (aquaporin 9)
- ASGR1 (asialoglycoprotein receptor 1)
- BTD (biotinidase)
- C2 (complement C2)
- C4BPA (complement component 4 binding protein alpha)
- C4BPB (complement component 4 binding protein beta)
- CCDC152 (coiled-coil domain containing 152)
- CCL16 (C-C motif chemokine ligand 16)
- CES1 (carboxylesterase 1)
- CFHR1 (complement factor H related 1)
- CFHR2 (complement factor H related 2)
- CFHR3 (complement factor H related 3)
- CFHR4 (complement factor H related 4)
- CFHR5 (complement factor H related 5)
- CPB2 (carboxypeptidase B2)
- CPN2 (carboxypeptidase N subunit 2)
- CREB3L3 (cAMP responsive element binding protein 3 like 3)
- CT47A1 (cancer/testis antigen family 47 member A1)
- CT47A11 (cancer/testis antigen family 47 member A11)
- CT47A2 (cancer/testis antigen family 47 member A2)
- CT47A3 (cancer/testis antigen family 47 member A3)
- CT47A4 (cancer/testis antigen family 47 member A4)
- CT47A5 (cancer/testis antigen family 47 member A5)
- CT47A7 (cancer/testis antigen family 47 member A7)
- CT47A9 (cancer/testis antigen family 47 member A9)
- EPHX1 (epoxide hydrolase 1)
- F5 (coagulation factor V)
- FAM8A1 (family with sequence similarity 8 member A1)
- FGA (fibrinogen alpha chain)
- FGL1 (fibrinogen like 1)
- FMO5 (flavin containing dimethylaniline monoxygenase 5)
- FUOM (fucose mutarotase)
- GABRR3 (gamma-aminobutyric acid type A receptor subunit rho3)
- GC (GC vitamin D binding protein)
- GGH (gamma-glutamyl hydrolase)
- GJB1 (gap junction protein beta 1)
- GLUL (glutamate-ammonia ligase)
- GLYCTK (glycerate kinase)
- HACL1 (2-hydroxyacyl-CoA lyase 1)
- HGD (homogentisate 1,2-dioxygenase)
- HJV (hemojuvelin BMP co-receptor)
- HP (haptoglobin)
- HPR (haptoglobin-related protein)
- HSD11B1 (hydroxysteroid 11-beta dehydrogenase 1)
- IKBKG (inhibitor of nuclear factor kappa B kinase regulatory subunit gamma)
- ITIH1 (inter-alpha-trypsin inhibitor heavy chain 1)
- ITIH3 (inter-alpha-trypsin inhibitor heavy chain 3)
- LBP (lipopolysaccharide binding protein)
- MASP2 (MBL associated serine protease 2)
- MAT1A (methionine adenosyltransferase 1A)
- MBNL3 (muscleblind like splicing regulator 3)
- MLXIPL (MLX interacting protein like)
- MTTP (microsomal triglyceride transfer protein)
- MYRIP (myosin VIIA and Rab interacting protein)
- NR1I3 (nuclear receptor subfamily 1 group I member 3)
- NUGGC (nuclear GTPase, germinal center associated)
- ONECUT2 (one cut homeobox 2)
- OR5H2 (olfactory receptor family 5 subfamily H member 2)
- OSGIN1 (oxidative stress induced growth inhibitor 1)
- PAGE1 (PAGE family member 1)
- PAGE2B (PAGE family member 2B)
- PAGE3 (PAGE family member 3)
- PAGE4 (PAGE family member 4)
- PCYT2 (phosphate cytidylyltransferase 2, ethanolamine)
- PRAP1 (proline rich acidic protein 1)
- PROC (protein C, inactivator of coagulation factors Va and VIIIa)
- RBP4 (retinol binding protein 4)
- REC114 (REC114 meiotic recombination protein)
- RGN (regucalcin)
- RGSL1 (regulator of G protein signaling like 1)
- RTP3 (receptor transporter protein 3)
- SEPHS2 (selenophosphate synthetase 2)
- SERPINA10 (serpin family A member 10)
- SERPINC1 (serpin family C member 1)
- SERPIND1 (serpin family D member 1)
- SLC26A1 (solute carrier family 26 member 1)
- SLC30A10 (solute carrier family 30 member 10)
- SULT2A1 (sulfotransferase family 2A member 1)
- TF (transferrin)
- THPO (thrombopoietin)
- TSPO2 (translocator protein 2)
- TTPA (alpha tocopherol transfer protein)
- UGT1A1 (UDP glucuronosyltransferase family 1 member A1)
- UGT1A3 (UDP glucuronosyltransferase family 1 member A3)
- UGT1A4 (UDP glucuronosyltransferase family 1 member A4)
- UGT1A5 (UDP glucuronosyltransferase family 1 member A5)
- UGT2B4 (UDP glucuronosyltransferase family 2 member B4)
- ZNF511-PRAP1 (ZNF511-PRAP1 readthrough)
- ZNF563 (zinc finger protein 563)

Gene list: LINC02806
